# signal recognition particle, endoplasmic reticulum targeting

Organism: Saccharomyces cerevisiae S288C
Source: Gene Ontology annotations
Aspect: cellular component
Evidence codes: IBA biological aspect of ancestor; IDA direct assay; IEA electronic annotation; IMP mutant phenotype; IPI physical interaction

A ribonucleoprotein particle of 325 kDa composed of a 7S (300 nucleotide) RNA molecule and a complex of six different polypeptides. This binds both to the N-terminal signal peptide for proteins destined for the endoplasmic reticulum as they emerge from the large ribosomal subunit and also to the ribosome. This binding arrests further translation thereby preventing the proteins from being released into the cytosol. The SRP-ribosome complex then diffuses to the endoplasmic reticulum where it is bound to the signal recognition particle receptor, which allows resumption of protein synthesis and facilitates the passage of the growing polypeptide chain through the translocon. Through a process involving GTP hydrolysis, the SRP-SRP receptor complex dissociates and SRP returns to the cytosol. Of the six polypeptides of SRP the 54 kDa subunit (SRP54) is the central player. It contains an N-terminal GTPase domain and a C-terminal domain that binds directly to the signal peptide and the SRP RNA. Examples of this component are found in Mus musculus, Saccharomyces cerevisiae and Arabidopsis thaliana.

Genes annotated directly (7):
- SCR1 (ncRNA): part of, IDA PMID:7925282; IEA
- SEC65 (RNA-binding signal recognition particle subunit SEC65): part of, IDA PMID:1313947; IMP PMID:1313948; IDA PMID:7925282; IPI PMID:7925282; 1 more
- SRP14 (RNA-binding signal recognition particle subunit SRP14): part of, IDA PMID:7925282; IPI PMID:7925282; IEA; IBA
- SRP21 (signal recognition particle subunit SRP21): part of, IDA PMID:7925282; IPI PMID:7925282; IBA
- SRP54 (RNA-binding signal recognition particle subunit SRP54): part of, IDA PMID:7925282; IPI PMID:7925282; IBA; IEA
- SRP68 (signal recognition particle subunit SRP68): part of, IDA PMID:7925282; IPI PMID:7925282; IEA; IBA
- SRP72 (signal recognition particle subunit SRP72): is active in, IDA PMID:7925282 | part of, IPI PMID:7925282; IBA

Identifier: GO:0005786
Synonyms: signal sequence receptor complex; SRP
Parent terms: is a signal recognition particle
